Organism: Homo sapiens
Source: DisGeNET, all sources
Class: Finding

Score 0.1 to 0.3 (12):
CD19 MS4A1 CD81 CR2 MID1 NFKB1 NFKB2 PRKCD TNFSF12 TNFRSF13B ICOS TNFRSF13C

Disease: Posterior pharyngeal cleft
UMLS: C1848389
